Organism: Caenorhabditis elegans
Source: Gene Ontology annotations
Aspect: molecular function
Evidence codes: IBA biological aspect of ancestor; IEA electronic annotation; IMP mutant phenotype

Genes annotated directly (3):
- lbp-8 (Fatty acid-binding protein homolog 8): enables, IMP PMID:25554789
- pmp-1 (ABC transporter domain-containing protein): enables, IEA; IBA
- pmp-2 (Peroxisomal Membrane Protein related): enables, IEA; IBA

Genes annotated directly: enables, IBA (5):
acs-20 acs-22 pmp-3 pmp-4 pmp-5

GO term: long-chain fatty acid transmembrane transporter activity
Enables the transfer of a long-chain fatty acid from one side of a membrane to the other. A long-chain fatty acid has an aliphatic tail containing 13 to 22 carbons.
Identifier: GO:0005324
Parent terms: is a fatty acid transmembrane transporter activity
